information
Homo sapiens, Harmonizome dataset GeneRIF Biological Term Annotations

Set type: biological term
Association: gene-biological term associations from literature-supported statements describing functions of genes
Measurement: association by literature curation

Genes (562):
ESR2, NGFR, PAH, FKBP8, FPR2, CYP24A1, CMPK1, GUSB, IGHM, SERPINE1, NEFH, SLC25A26, SERPINA3, PDGFB, CYP17A1, ABCB1, PIM1, LCN2, NTRK2, NRAS, ATP1B1, CEACAM7, MT1A, PLAUR, APP,
FGG, CALB2, FXYD5, EPHB4, EZR, SLC25A41, FGF1, SLC25A18, TSHR, MLH1, MIR92A2, CXCR5, BCR, DRD3, ESM1, GYPB, B2M, RAD51B, MICB, APOA1, KCNQ1, RNASE3, TNNT2, PDE4D, CDH1,
STEAP1, GALNT5, NPPB, UCP1, DNM1L, OPTN, GALNS, SLC25A20, KIR2DS2, SLC25A3, COL1A1, MLLT11, NPS, LPP, HOXA5, DRD1, MECP2, RAB3B, FTO, FMR1, GRM5, PLA2G7, FLT3, MMP2, INSR,
PLP1, MDM2, SLC25A29, PTBP1, SLC29A1, CST3, APLN, MYC, MMP28, TF, LRP8, SOS1, CDKN2A, BRD4, CD1A, GAS6, PTGIS, XRCC1, DNMT3A, TP53, SLC26A5, KDR, SELENBP1, TREM1, POT1,
BCKDK, MMP8, SLC25A31, CFB, SIRT2, DEK, PTH, CCL5, TP73, CLLU1, ADRB2, CYP21A2, ABCC2, CFTR, SPDYE1, MEN1, GDF15, KIR2DS1, MT2A, AGGF1, SELP, PDPN, TYR, CXCR4, RPTOR,
NRP2, NOS3, MDK, FGF2, KAT2B, PIGT, PRKACA, APLNR, COL8A1, CXCL13, ADAMTS13, NF2, MAPK3, BCL6, TYMS, TOP2A, IL23A, GJA1, IGF1, MTCH1, SLC25A11, DNAAF4, SOD2, MUTYH, IL10,
SLC25A32, SLC25A34, UCHL1, IKBKG, SCN5A, GDPD1, PLAT, HTR1A, NAT2, NDUFV3, PTPN11, HLA-A, SLC25A14, SLC25A48, APAF1, KCNJ6, PARK7, PMS2, RBBP8, TRG, SLC25A36, TBX20, GC, BRCA2, ITPKB,
SLC25A22, KRAS, SLC25A27, CYBA, PPARG, HLA-C, DRD2, LGI1, KCNJ11, NOS1, CTPS1, MYB, HMOX1, GUCY2D, MIR92A1, CXCL16, IAPP, SLC25A43, EVC2, BGLAP, G6PD, SLC25A51, CXCL8, NR0B1, IL17A,
PTMA, RASAL1, ACE, PCSK9, PCNA, STAT3, CSF3, SLC25A35, CYP2B6, MYO1G, TERF1, DUSP10, PPOX, TPMT, TRPV1, SLC25A5, HOXA4, AKAP6, SLC25A2, CDKN1A, SLC25A21, MSH2, ITGA4, MICA, FGF19,
AIFM1, RAD51, PTEN, TPD52, OPA1, CRYBA4, S100B, IDO2, BRMS1, UCP2, TNFRSF18, SLC25A23, SLC25A52, ABCC8, MIR217, MTOR, NET1, SLC25A30, CTLA4, SHOX, BMI1, TRD, TNFRSF6B, ATF3, FECH,
GPER1, TPH1, ERBB2, TCF4, XIAP, MMP14, MT3, RBP4, CEBPA, RELA, AURKA, KRT20, GNRHR, SIRT1, TCF7L2, APOB, IRF4, ICAM1, VASH1, LPL, DSTN, BECN1, CENPN, MIR140, SLC25A45,
CTTN, DRD4, PIK3CA, ACADVL, NLGN3, INS, PARP1, RECK, THBS1, LGALS3, CRHR1, IFNA1, ATF4, SLC25A28, WFDC2, SLC25A44, AR, CYP2C9, VKORC1, NPM1, SLC25A24, SLC25A4, TMPRSS2, MEFV, MAPT,
EXO1, FANCD2, MOG, BDNF, UBAP2, AGT, SLC6A3, PPID, CDK4, NEWENTRY, EFNB2, ITGB1, ABL1, TXNRD1, TNNI3, SUV39H1, MYD88, SST, DUSP6, APOA5, IDH2, HOXB4, BCL2, TXNIP, KIT,
SPP1, CDX2, CYP2C19, EGFR, TNFSF13B, OSBP, TRAP1, RB1, SLC25A38, TGFBI, MAMLD1, SLC6A4, F2R, CD24, SLC25A39, SLC25A25, SLC2A1, HLA-DRB1, BLOC1S2, ESR1, CFL1, KIR2DL2, CHGA, VEGFA, AURKB,
PLK1, SLC25A46, MMP9, ZAP70, IL6, CCL2, GCK, SOD1, CYP1A1, APC, ADAR, CFH, SLC45A2, DTNBP1, SLC25A33, BIRC5, TGM3, SLC15A1, CBX4, BAG1, HLA-B, CYP1B1, FMO3, IL23R, BCL2L11,
MSLN, SON, ENO2, ACACA, ALK, STAT4, PTH1R, TIMP1, MFHAS1, IL12A, MS4A1, TNFRSF8, CCND1, ADIPOQ, PTGS2, SLC25A12, PCA3, DAPK1, CGB3, CYP2D6, TBXA2R, DIRAS3, SMAD1, SNCA, CCR5,
HGF, WWC1, CRP, CIDEC, MKI67, SERPINA10, MAPK1, H2AX, TNFRSF1A, CD276, CFLAR, CALCA, SLC46A1, FABP3, MSH6, DNMT1, SYT1, MC1R, MTCH2, ANKK1, SLC25A16, IDH1, SELE, CD44, RGS12,
F10, VWF, TRAF7, FCGRT, POU5F1, AKT1, EIF2AK3, ITGB2, VTCN1, SETD7, CCNE1, ADORA2A, NGB, IRF7, ATP7B, PTK2B, NR3C1, PRKN, UCP3, MAOA, BIRC7, PRNP, BEST1, HLA-G, INA,
LMNA, HRAS, HIF1A, SLC25A17, LRP1, SLC25A1, HMGCR, APOE, CDKN1B, CGA, MIR200C, S100A9, BRIP1, BAX, ALB, ATP1A1, SLC25A19, MMP3, IL1B, SRA1, ILF3, SLC25A13, MC4R, PLA2G2A, ERCC1,
IFNG, RICTOR, FSHR, NF1, NEFL, BRCA1, PECAM1, TUBB3, NFKB1, NAF1, SLC25A42, FTH1, GNRH1, CRKL, ACACB, SLC25A6, MIR31, MIR22, TNF, KLK3, MUC16, THRB, CTSL, ROBO4, SMN1,
NPSR1, SLC25A40, TSPAN1, SLC6A2, SYP, LRRK2, CTNNB1, SLC25A47, RLN2, NPC1, RASSF1, SLC25A10, APOH, DUSP1, DSP, COMT, PTK2, FGFR3, IL1RN, SCD, BRAF, SCN1A, NAIP, TACR1, ERBB3,
XPC, LEP, SLC25A15, CFHR1, CASR, C3, SIRT6, BCL2L1, VEGFC, PDYN, BPIFA1, PDIA3, SOX11, GAL, PDGFRA, CYP7B1, SLC25A53, FLG, UBE2I, SLC25A37, RHOF, VCAM1, PAX6, ENC1, EEF1D,
CENPA, KLK1, KIR2DL1, MIR196B, F9, IL33, LMTK3, ARHGAP45, TPT1, STK11IP, PCCA, NGF
